dominant hypophosphatemia with nephrolithiasis or osteoporosis
Homo sapiens, GenCC gene-disease validity submissions

Identifier: MONDO:0016579

Genes (2):
- NHERF1 (NHERF family PDZ scaffold protein 1): supportive (autosomal dominant, Orphanet) PMID:18784102
- SLC34A1 (solute carrier family 34 member 1): supportive (autosomal dominant, Orphanet) PMID:12324554
